ZNF24 (zinc finger protein 24)
Homo sapiens, ChEA3 tissue library, skin

Content: genes co-expressed with the factor in samples of this tissue

Co-expressed genes (300):
FEM1B, RAP2A, PANK3, ZBTB33, ZBTB10, OSBPL8, FAM199X, CLASP2, MIER3, FBXL3, CTDSPL2, APPL1, TAF4B, PRKAR1A, BCL2, MAP3K1, SP3, RMND5A, TMEM106B, ZC3H12C, ZNF704, SPRED1, PYURF, SLC19A2, SLC2A13,
GALNT1, TMEM64, ARL5A, SLC30A9, MATR3, MXI1, DMXL1, EPS15, SMARCAD1, ATXN7L3B, MREG, ARHGAP42, PGAP1, GABPA, SMAD5, ARHGAP5, MED13, DYRK1A, STX7, RMP64, TMEM65, RRAGD, ST3GAL6, ZNRF2, FOXN2,
SLAIN1, ZBTB6, PLEKHF2, BMI1, CPEB2, NUP133, PURB, ADSS2, EGLN1, UBL3, GPD1L, CFAP97, UBE3A, CCSAP, ATP7A, NAB1, KRR1, MARCHF1, ZNF711, HS2ST1, DENND6A, RPS4X, MTURN, PCF11, GPM6B,
HOOK1, ITPRID2, MBTD1, SDE2, KCTD3, IPMK, MIB1, AP1AR, HNRNPK, PHF10, PPP4R2, ZC3H11A, PAQR3, AFTPH, HIPK3, SMAD4, RNF138, RPL22, H3-3A, TMEM168, LRRC8B, FAM135A, ZRANB2, MAP3K2, CPSF6,
RPL31, CTNNB1, CLCN3, ALG10B, USP12, SCAMP1, LANCL1, NUDT4, PTAR1, FBXO28, ST13, SPOPL, ZDHHC17, RBM12B, MFAP3L, KIF21A, NUFIP2, PPM1A, DDHD2, KLHL15, DNAJB14, OPA1, PPM1L, ITGA9, NUCKS1,
NHLRC2, ZDHHC20, NEBL, ANKRD46, BTBD1, ABCA5, CYP39A1, RELCH, CNOT6, ANGEL2, C21orf91, POLR2M, ZKSCAN1, LONRF1, CANX, RETREG1, MGAT4A, MAGT1, GPBP1, HPGD, SIAH1, RPS20, PPM1B, BACH1, PPP1R2,
RPL36A, LRRK2, GPR27, ARAP2, ABHD13, FAM76B, SESN3, MYEF2, FBXW11, SPAG9, MRPS30, SPTBN1, RPL24, FBXW7, ZNF770, HOOK3, GCA, MEF2C, REEP1, PPP4R3A, U2SURP, LYPLA1, BRWD3, GRIP1, YTHDC2,
RFX5, CMPK1, PROS1, RBM27, IGSF11, KIF13A, TRIM33, BRWD1, ABCD3, ATL2, LMBRD2, IL33, INTS6L, BTBD3, TANC1, RAPGEF4, ARHGAP12, SRSF1, PCMTD2, EPC2, BCHE, QKI, STT3B, ABHD17B, NAA30,
NHLRC3, B3GNT2, XK, SMIM13, SLC44A1, ATAD2B, CMTM6, DIS3, YTHDF3, B4GALT6, ZNF736, TRAPPC8, SHTN1, PREPL, ZBTB34, EIF5, ETV3, CD2AP, NDFIP2, PRP4K, DENND11, GAN, HIPK1, EDNRB, ATF7IP,
FGFR1OP2, PIK3CB, FRYL, ZNF644, VPS36, P2RY1, MKRN1, CDH19, PCMTD1, KLHL24, CCNT1, CCDC117, MAP4K3, CDKN1B, BRAF, DPY19L4, ID4, AADACL2, GAB1, RAB14, YTHDF2, VCPIP1, PI4K2B, PLP1, TIAM1,
FOXO1, CNOT6L, RALGAPA1, SLC25A36, RAB11A, GLCE, PJA2, YTHDC1, PHF6, HEATR5B, ARFGEF1, CSDE1, MBNL2, CD200R1, ICE2, SLC16A10, GPBP1L1, PCDH7, SLC6A15, PRKAA1, CADPS2, CRISPLD1, PARG, CASD1, TPRG1,
DDX17, PEX1, GTF2A1, OXR1, SGK3, USP6NL, VBP1, ANKRD50, HEY2, TRPM7, CUL5, ATP6V1A, MYLIP, TFAM, DCT, PLEKHA1, SLITRK2, TAF1, SELENOP, LRIG2, RPRD1A, PCDH20, GNA13, CAND1, TBC1D4
